Relations of Saccharomyces cerevisiae PEX7 in curated interaction databases, through Pathway Commons

PEX7 interacts with ACO1 (IntAct) [PMID 11805837]; CCR4 (BioGRID) [PMID 29158339]; CCT2 (IntAct/BioGRID) [PMID 11805837]; CCT3 (IntAct/BioGRID) [PMID 11805837]; CCT4 (IntAct) [PMID 11805837]; CCT5 (IntAct/BioGRID) [PMID 11805837]; CCT6 (IntAct/BioGRID) [PMID 11805837]; CCT7 (IntAct) [PMID 11805837]; DEF1 (IntAct/BioGRID) [PMID 18467557]; GPD1 (IntAct/BioGRID) [PMID 18719252]; PEX13 (BioGRID) [PMID 9425153, 10087260, 12167700]; PEX14 (IntAct/BioGRID) [PMID 9094717, 9312008, 9425153, 10087260, 12167700, 16107331 and 2 more]; PEX5 (BioGRID) [PMID 8670791, 9094717, 9425153, 10087260]; POT1 (IntAct/BioGRID) [PMID 8670791, 9094717, 9864360, 10087260, 10688190, 18719252 and 2 more]; SEN2 (IntAct/BioGRID) [PMID 11805837]; SSA1 (IntAct) [PMID 19536198]; SSA2 (IntAct) [PMID 19536198]; UBR1 (IntAct/BioGRID) [PMID 11805837].